embryonic structure
Homo sapiens, Harmonizome dataset TISSUES Text-mining Tissue Protein Expression Evidence Scores

An anatomical structure that exists only before the organism is fully formed. In mammals, for example, a structure that exists only prior to the birth of the organism. This structure may be normal or abnormal. (BRENDA Tissue and Enzyme Source Ontology, BTO_0000174)

Set type: tissue
Association: protein-tissue associations from automated text-mining of biomedical literature
Measurement: association by text-mining

Genes (1654):
NANOG, INS, SHH, BMP4, MYOD1, FN1, ALPP, ALPG, ALPL, FGF1, TGFB1, NOTCH1, SOX2, CDH1, MYOG, MNX1, AKT1, IGF1, BMP2, FGF2, NES, AFP, FGF8, NOG, SRC,
MYF5, PPARG, HRAS, CD34, PAX3, RUNX2, KLF4, CDH2, INSR, CSH2, FGF4, TP53, CSH1, CHRD, ALB, SOX9, GLB1, IGF2, POU5F1, H3-3B, H3-3A, GATA4, MSX1, H3-7, BGLAP,
FGF10, TNF, AMELX, PAX6, JUN, WNT3A, AMELY, CD44, OTX2, VEGFA, CASP3, FGFR2, GNRH1, IRS1, SMAD2, PCNA, SRY, PGF, MSX2, HSPA4, LGALS4, POU5F1B, PAX2, PTCH1, FOS,
LEP, FLT1, ISL1, BMP7, SLC2A1, ACTG1, NGF, FUT4, SOX17, PITX2, STAT3, ZHX2, EGFR, MMP2, DNAH8, GRP, GLI1, FGFR1, GJA1, ACTB, WNT1, CDC42, GFAP, MMP9, SERPINH1,
PDGFRA, CCND1, IL1B, IL6, POMC, MTOR, TNC, GLI3, GDNF, ZP2, SOD2, RAC1, RAC3, ESR1, SP7, HNF4A, CDX2, RET, FOXA2, ACP3, TH, GSTA4, GATA6, GSTA1, PAX7,
PAPPA, HLA-G, TF, FST, SPP1, GSTA2, DNMT3B, GSTA3, THY1, DLK1, ZEB1, ENO2, MECOM, KLF10, ACHE, WNT11, PDGFB, DNMT1, NCAM1, BAX, DMD, KDR, IGF2R, FRY, CAT,
CDK2, TSPO, HBA2, HBA1, IHH, TBX5, PTGS2, GATA2, WT1, SOX10, MYF6, NPS, AMH, DLX5, DCX, TGFB2, FGF7, SST, HSD3B1, PTH, SRF, MET, MAPK8, CD79A, IBSP,
HIF1A, TGFB3, DKK1, KRAS, MSTN, HOXB1, DNMT3A, PTHLH, CDH5, CD4, AMBN, IGF1R, WNT5A, IGFBP1, MEF2C, CTSL, SMAD4, GCG, PLG, DNTT, CDKN1A, HOXB4, SMO, VCL, TWIST1,
CSN1S1, PROM1, CALM2, LGALS1, ASCL1, CALM3, CALM1, DLL1, ELAVL3, SOX1, MGAM, NR3C1, ABCG2, DECR1, DICER1, LEF1, SOX3, SIX3, LPL, ADCY2, RUNX1, ZEB2, CALCA, TBX6, HSD11B2,
FOXD3, RHD, PTEN, KIT, MYCN, TAC1, KITLG, GLI2, ACAN, PTPN11, GAPDH, FTH1, MAPK14, B3GAT1, KNG1, DSPP, DES, NOS3, SYP, VWF, HOXD13, CXCL12, JAG1, MDM2, DAZL,
AR, CDK4, FGF3, HMGA2, GPX1, PRL, BDNF, ERBB2, ICAM1, LFNG, HOXA2, RNASEH2A, TJP1, MYH6, FTL, CRH, PLEK, SIX1, H4C3, H4C2, H4C1, H4C6, H4C5, H4C4, H4C12,
H4C11, H4C9, H4C8, H4C15, GUSB, H4C14, CDK1, H4C13, H4C16, CDKN1C, AXIN1, GBX2, GRB2, GPX4, NKX2-5, SMAD3, MYEF2, SPARC, LNPEP, HAND2, EN1, NUMB, SMAD5, TNFRSF11B, MCF2,
PSMC6, F8, NOTUM, TBX1, EWSR1, IL1A, FABP4, AHR, TLR4, MESP2, LRP6, NKX2-1, DCN, KRT18, PAX9, HDAC1, PGR, IGFBP3, VCAM1, NEUROD1, HDAC9, SEBOX, TBX2, EDN1, CYP26A1,
CREB1, LAMB2, GPX5, RHO, JAK2, LOX, FGFR3, EYA1, PRKN, GDF9, TIMP1, FASN, HES7, CDKN2A, SPRY1, PLIN1, NTF3, GPI, TYR, BMPR1A, GOT2, RPS6KB1, RHCE, TUBA1A, TPM1,
CTNNB1, TERT, ENAM, MMP20, F3, COL2A1, OTP, NGFR, ERVW-1, NKX2-2, MCAM, MYC, EMX2, CHAT, FGF9, TFRC, PRC1, HOXA9, PARP1, PAX1, VSX2, PXN, MESP1, ANXA5, ASCL2,
MAPK3, PLAU, CCN2, TIMP2, LEFTY2, HGF, ODC1, ANPEP, HOXD11, SMARCA4, EZH2, PPARA, KRT7, FOXP2, CAV1, PDGFRB, TNNT2, COL1A1, PIWIL1, RBPJ, CDH11, TLR2, H2AC20, IFI30, EN2,
H2AC18, H2AC19, PLA2G1B, LYZ, NEUROG1, SNAI1, TBX3, LMX1A, HSP90AA1, NID1, RB1, KRT8, RARS1, VCAN, FZD1, CALB2, FOXH1, ITGB1, EOMES, LIPE, ATM, MAP2, COL1A2, ALDH1A2, ANK1,
ETS1, MMP1, CALB1, CSF1R, WNT10B, MITF, FOXG1, LAP3, NRAS, GSK3B, CYP19A1, PSG9, UTF1, SIRT1, SALL4, RPS6, VIP, IFNA1, ESRRB, CFTR, OLIG2, WNT7A, SIX2, ACVR1B, RETN,
SDC2, DNMT3L, EPHB3, GH1, EDNRB, LEFTY1, HOXA1, ABCB1, TXN, OTX1, CXCL8, CRK, HOXA13, MYOCD, TSC2, HES5, TBX18, TAGLN, H2AX, F2R, HOXB7, NFKBIA, EDN3, NPPA, FGFR4,
TGFBR2, HLA-B, FOXM1, GHR, HSD11B1, ID1, G6PD, EPGN, NEUROG3, LRP5, SREBF1, NOTCH2, NPY, STRA8, DMRT1, FRZB, CCL2, ID2, CTSB, SFRP2, BCL2L1, ZIC3, AGO2, WNT6, AXIN2,
SNRPN, BMP6, EEF1A1, HLA-C, NOTCH2NLA, HOXB5, HPGD, HOXA3, SFTPC, SCARB1, CEBPD, TTR, CASP8, STAT1, DNM2, CHGA, CBL, CD68, PTPN3, SMAD7, REL, EFNB2, CSF2, BCHE, HEY1,
SALL1, FOXC2, LHX2, EEF1A1P6, SUZ12, FGF5, PTPN12, TFAP2A, HAND1, WNT7B, GCM1, SNAI2, ETV4, TYRO3, CCNB1, PTF1A, EPHA4, PTGS1, HSD17B1P1, PKM, BMP1, PTPRD, DVL1, DLX3, EIF4EBP1,
RASA1, ADAM12, GAST, MMP14, TCF4, CD9, EIF4E, REN, TNFSF11, CTCF, ANGPT1, PROX1, TBX4, FOXO1, RELA, TAL1, MMP8, MBTPS1, PTN, DLX6, GLS2, S100A4, HNF1B, PEG3, CTSS,
CD36, PLCG1, FURIN, F2, BGN, TIE1, FYN, HOXC8, NPAT, IRX3, BMI1, HOXD4, MEF2A, MDK, WNT2, COL18A1, FOXC1, ZFP42, ESR2, LDLR, DPPA3, TWIST2, OCLN, ITGA2, TBX20,
MMP3, IGFBP2, ACE, ZIC2, SCARB2, SP1, LMX1B, ZFY, HES3, PHLDA2, ERBB3, NTN1, RBFOX3, MIXL1, ALK, SOX6, FASLG, EIF2S1, ZIC1, TAP1, PARD6A, EGR1, FOXF1, PITX3, GATA5,
EFNB1, EED, WNT2B, TRAF3, APAF1, GMNN, OXTR, CDX4, JUP, LHX1, CASP9, HBEGF, JAG2, BARX1, DAG1, FZD7, EZR, ABL1, VDR, ARRB1, CRIPTO, CTRL, ATG5, GRB10, PPY,
YY1, NDN, SELE, LMNA, NOTCH4, CALR, KRT14, FES, HOXD12, SERPINB1, HOXB9, AKT2, SOCS3, WNT3, YAP1, CHRFAM7A, RELN, ADM, MMP13, PAX4, SERPINE1, ERBB4, FMN1, EIF2AK3, GDF11,
CD24, LIFR, GSR, CDKN1B, PINX1, CYP1A1, PTPA, MYRF, GNAQ, VANGL2, BMP3, SEMA3A, RAB1B, INHA, CFD, CASR, DYRK1A, GDF5, PRDM14, WNT9B, DLL3, NRP1, NODAL, TNFRSF1A, LGALS13,
GSTM2, TGFBR1, FSHR, SCD, WNT8B, FLI1, NR5A1, PBX1, TBP, SMARCA2, GREM1, NF1, HOXB3, ARRB2, ATOH1, HSD17B6, ADSL, DDX4, NR0B1, HSPA8, STAU1, CAV3, ACVR2A, LMO2, HPGDS,
HOXA5, DIO3, LEPR, ARF3, SAR1A, RAP2B, LBX1, NUMBL, G6PC1, HOXA11, NEUROG2, DHFR, CSF1, GHRL, NTF4, MSN, HSF1, MAPK9, EMX1, ERVFRD-1, SFRP1, PLAT, CA2, HEY2, IDH2,
DUSP6, CEBPB, TEF, SMAD6, PSEN1, SDC1, DDIT3, IRS2, PKD1, UNCX, IGFBP5, STS, CELF1, ANO1, CCND2, ANG, LATS1, PIGY, WNT5B, APOE, KRT19, ILK, NTS, ZSCAN4, CTSD,
PPIG, ID3, BMPR2, XBP1, ZKSCAN7, ZFPM2, ANXA2, HHEX, B2M, FZD2, GLUL, IL2, BIRC5, MYB, EPOR, EDNRA, STAR, ACTC1, HMOX1, ARSH, AMHR2, CNTLN, KIAA0586, CYP26B1, GATA3,
GPC3, MUC5B, THBS1, HOXB2, VIM, MTHFR, SPRY2, DDX19B, MBP, WDR20, KDM6B, HES6, ZFX, HAS2, HOXA4, ISG15, CTSC, CYP2B6, PTPN1, NEO1, THBD, TRAF6, MB, DPPA4, FCGRT,
HLA-A, ELAVL1, MYD88, KLK4, ALX4, PAX8, MCM8, NR6A1, CDX1, CCK, FOLR1, ITGB3, IDO1, RAD51, H2BC1, PKLR, TFPI, ASXL1, TET1, NOBOX, FLT4, PTGES, DUX4L6, BMP15, DOCK1,
TREH, CRY1, RDX, HSPA1B, NOTCH3, DKK2, ATF4, AGT, CHRNA4, PYGL, PYGM, ITGA5, TFPI2, H2BC26, H2BC18, KLF2, H2BC9, CSK, BCL2, OGT, CALD1, H2BC5, RHEB, MEOX1, HK1,
PYGB, FOXA1, PTCH2, IL10, SOX5, SPTB, PLK4, CKM, ADAM10, CTNND1, DSP, TCF21, PGK1, H2BC7, H2BC4, CCND3, TTN, AQP3, RHOB, ZP1, NR2F2, NUCLEOLIN, ITGA6, NANOS3, ELAVL2,
TXNRD2, FIGLA, F9, LHX8, BRCA1, CRX, MAPT, ADCYAP1, BMPR1B, GH2, F5, TOP1, ETV2, CITED2, ETS2, H2AZ2, RXRA, PCNT, TECTA, TLR3, AVP, UCP1, BMP5, GJC1, MAPK1,
CITED1, SLCO2B1, KCNQ1, HADHA, MACROH2A1, IRX1, CREBBP, TCOF1, SMAD9, STX4, SCGB1A1, LGALS3, SETDB1, HBB, CNTN2, PLAC1, IRX6, SIX4, NNAT, MARCKS, ZP4, ERV3-1, PCDH11Y, ANLN, RAC2,
HMGA1, CRABP1, TUFT1, FMR1, TRPV1, UCN, JARID2, CDH4, HOXC6, NT5E, SLC2A2, MEIS1, CRABP2, IL4, CLDN7, IL3, LAMA2, TRPV6, MYL2, CDK6, PRKDC, LHX6, FOXJ1, ALX1, ATN1,
EPO, CTTN, SLC38A2, CAST, PCDH11X, ZP3, FOSL1, LY96, FRS2, MUC1, HBG2, DPPA2, MACROH2A2, FOLR2, RARA, PPP1R12A, H2AC8, H2AC4, TRH, HOXD9, TIMP3, KAT2B, SFTPB, TRPC6, RAG2,
MBNL1, FBLL1, DUX4L8, SLC27A1, MMP25, NECTIN1, FGR, POU3F2, M6PR, OSR2, PYY, PEG10, GBA1, CUL1, LHX3, ANGPT2, IDH1, GRK2, P4HB, TCF3, S100G, CHEK1, FOXI1, TFAM, DBH,
DLX1, HDAC3, RACK1, HLCS, PTS, TAT, AKR1B1, NLRP5, MAP2K4, PROS1, H2AC17, PRNP, SUV39H1, INSL3, OSM, MAF, H2AB2, CRYAB, FOXL2, H2AC11, FRAS1, PDGFA, SKP1, ELAVL4, RALA,
MECP2, NEFM, HSPD1, HDAC2, CLDN1, BANF1, RYR1, CLOCK, HOXD10, MDH1, MAP2K1, CP, DVL2, SOX11, AMTN, MMP10, SERPINC1, H2AB1, STK11, DAB2, EBF1, CYP21A2, CBX5, TNS1, PDPK1,
VAX2, SLC2A3, MMP11, PLK1, HPSE, MAOA, GPR148, NPM1, AFDN, FZD4, AMFR, GJB2, DDC, H2AC14, H2AC7, H2AC12, RIPK1, H2AJ, VEGFC, CRP, FBN1, CTSA, ACVR1, SOX4, FGF20,
THPO, GAS1, ADA, MAST4, UBE2H, PITX1, SUCLG2, TG, CDC25A, SRPX2, MDH2, CCR5, ATIC, AGO1, ROCK1, TSG101, NPHS1, LCK, MAP1B, SDF4, TNFSF10, BECN1, PRDX5, HPRT1, NOX4,
JUND, KRT3, SDC4, NAMPT, HOXB8, SCN5A, RHOQ, GJA5, NFAT5, ARTN, CAPN2, FGF6, PLIN2, LTF, TSPY3, TSPY10, WNT8A, EEF2, IVL, RNASE1, PNPLA2, CCNA2, BSG, DPP4, KLF1,
UBB, NRTN, IKBKB, GSN, EYA2, ELSPBP1, PTGER4, ADRB2, HESX1, GADD45A, LGALS7, ITGA8, ELN, SLCO1B1, ESX1, IRF1, RUNX3, PDPN, GHRH, KLF5, OPRM1, MYLK, DCT, WNT9A, EPCAM,
GUCY2C, FOXD2, WEE1, HOXB6, PAEP, CDT1, EPHB2, MCM7, DLL4, HOXA10, GCM2, LGR5, HSPA1A, FSCN1, ROBO2, CTBS, ELF5, MARK2, FOXN1, CNR1, ADAM17, GNA11, AGTR1, ATG7, AXL,
MMP7, FGF17, SYCP3, CCN1, EMD, RALGDS, RBP2, SERPINA6, HLA-E, KCNJ11, ZAR1, LAMP1, NPR1, CDK5, AREG, SCN4A, BMPER, FUS, FADD, ZFP57, TRPC1, SMURF1, TAB1, LYVE1, XPO1,
MEN1, RNH1, WIF1, HBE1, CYP27B1, CYP3A4, PRLR, SPRY4, MGAT5, ONECUT1, PGLYRP1, STAT5A, CNTF, CDON, DLX4, NANOS1, SMARCB1, LIG4, COL10A1, KRT5, TGM2, ROCK1P1, CTSK, PKD2, FZD8,
POSTN, TRPC3, MAP4, FGF23, MYH11, HOXD3, ABCC8, SMN2, STX2, E2F3, JAK1, E2F4, POR, APOA1, SKI, ABCC1, CRHR1, POU4F2, GNA15, PTH1R, HMX2, NR3C2, MIF, TRPC5, ITGAM,
TNNI3, NFIC, IL11, ATOH7, EPAS1, TIMELESS, CNBP, FOXE3, CXCR4, RARB, APC, TET2, TEAD2, RICTOR, ITGAV, SULT2A1, CDC20, IGHV3-30, ALPI, LIG3, TPM2, ARNT, PRKD3, DCTN1, KAT5,
RYBP, GAL, ANXA1, DND1, TBX15, STAB2, AURKB, BCL2L11, LRP2, TEK, CR1, TPH1, GRIN2A, DROSHA, ATR, ARF6, NRG1, GRHL3, CD99, PABPC1, VAV1, SHOX2, FLT3, CS, REST,
PFN1, ENPP2, SLC3A2, TFAP2C, TCF12, STRBP, GGT1, CD40, PAK1, HTR3A, PER2, IARS1, KRT12, ACVR2B, PER1, CXCL10, TLR1, CRYGS, SLC35A2, LIG1, SOX18, GDF3, KDM1A, IFITM2, SLC17A5,
SERPINB2, GFRA1, THRA, ELANE, ARHGAP1, LPA, ERN1, PPARD, AZU1, HMX1, SIX6, FOXL1, IRF3, EVL, CYP1B1, L1CAM, ULK1, XIAP, NFATC1, DGCR8, RBP1, RARG, CGB8, CGB3, ITPR1,
MGP, ACTA1, HMGCR, INSL4, RRAS2, CSNK2A1, NFIX, PCDH8, MIB1, POU3F3, CDK9, HES2, NRARP, MCM2, CARD17P, CDK20, PRP4K, UCP2, TDG, PAPPA2, ZYX, FOXF2, GPC4, GAP43, LHX9,
P2RX2, LHCGR, FOXO3, NR5A2, ENPEP, APP, MME, WDR5, HOXD1, MAP4K5, ESAM, PI3, CD55, SHOX, SELENOH, TLK1, RPS27A, POPDC1, EPHB4, SLCO1B3, RECK, MEIS2, LGR4, NRCAM, CD59,
SCN8A, ODAM, ETV5, APOB, FZD9, POU4F1, EPB41, MSGN1, DMPK, GAD2, HTRA1, ITGA4, NR2F1, MX1, STK4, GDF2, SLC22A8, RING1, REV3L, HSPE1, FREM2, FZD6, GSTP1, LAMA1, PVALB,
MUC2, CAV2, PRDM1, PAH, SIM2, MKI67, KMT2B, CUL7, PHOX2A, CGB7, PFKM, SERPINA4, PRRX1, ITGB4, LUM, SOX15, FEN1, CGB5, SATB2, FBN2, BTC, CD19, INPPL1, HNF1A, H2AZ1,
ST14, SERPINB6, SLBP, CPEB1, DYSF, MSH6, ADIPOR1, SPG7, NOX1, PSEN2, PLAG1, SEPTIN5, GAS6, SEMA3F, ARHGAP35, CDC6, TLR6, RAG1, NRP2, DKK3, S100B, SLC6A4, DHCR7, GOT1, STC1,
ROBO1, GALC, KISS1R, AKR1C3, P2RX7, PIGF, MYL12B, RBP4, SERPINE2, DPPA5, NGDN, ARSA, PCSK6, KCNA5, GDF6, MAB21L2, CASP2, AGAP2, CANX, ADAM33, RRAS, NPNT, PRKD1, LCT, CDC45,
CD46, HNRNPDL, SPTA1, CXXC1, ADAR, UBC, EIF4G1, TBR1, ABCA1, PIK3CA, IKBKG, SLC22A3, BACE1, TPI1, ABCC2, DHH, SGPL1, ACVR1C, IGFBP6, PTPRC, TLR5, KRT20, MYOF, STOX1, PRMT5,
RAPGEF1, CST4, SOS1, PAFAH1B1, QRSL1, SMN1, BMP8B, ZIC5, WNT10A, PPIA, POLI, SP8, UGT1A1, FZD10, HOXC9, ALDH1A3, TCL1A, SAG, CBX3, AQP1, MPO, CSN2, S100A6, UTRN, KCNJ8,
RPS6KA5, CDH6, PNMT, ACTA2, LIN28B, MSH2, ATRX, HNRNPC, HCN4, MTF2, GDF7, ATP4A, HMX3, PHEX, NME2, MEF2D, SGK1, MUC4, MYL1, VAMP3, PTGDS, CNMD, CBS, NF2, SOX8,
NRF1, S1PR2, OLIG1, VLDLR, SPHK1, PSG8, SLC38A4, CISH, PFN2, CXCR2, INCENP, MAFB, H3C13, H3C14, H3C15, ATP11A, HSF2, TERF1, RGS2, CYP3A7, CTF1, KIF3A, NMB, FANCD2, UGT1A4,
GJB6, RDH10, MSC, NFYA, KISS1, PRDX1, NLRP7, CADM1, IFITM1, ACE2, LRRN1, KRT15, APRT, ATP12A, SLC1A5, THBS4, CENPV, AGER, ENG, TIAM1, TJP2, VAX1, HMGB1, PKN1, EP300,
ADIG, TGM1, CD86, BCKDHB
